Organism: Sus scrofa
Source: Gene Ontology annotations
Aspect: molecular function
Evidence codes: IBA biological aspect of ancestor; IEA electronic annotation; IPI physical interaction; ISS sequence or structural similarity

Genes annotated directly (3):
- FGF1 (fibroblast growth factor 1): enables, IEA; ISS
- S100A6: enables, IBA; IEA
- ANXA2 (annexin A2): enables, IPI with UniProtKB:P60903 PMID:23091277

Genes annotated directly: enables, IEA (7):
- KCNK3 (potassium two pore domain channel subfamily K member 3)
- IQGAP1 (IQ motif containing GTPase activating protein 1)
- AHNAK (AHNAK nucleoprotein)
- AGER (advanced glycosylation end-product specific receptor)
- EZR (ezrin)
- CACYBP (calcyclin binding protein)
- ATP2A2 (ATPase sarcoplasmic/endoplasmic reticulum Ca2+ transporting 2)

Genes annotated directly: enables, IBA (4):
S100A1 S100A11 S100B LOC110258323

GO term: S100 protein binding
Binding to a S100 protein. S100 is a small calcium and zinc binding protein produced in astrocytes that is implicated in Alzheimer's disease, Down Syndrome and ALS.
Identifier: GO:0044548
Synonyms: S100 binding
Parent terms: is a protein binding
